Organism: Mus musculus
Source: MSigDB 2026.2.Mm, GO biological process

Members (93):
Defa23, H2bc27, Fau, Ighg3, H2bc22, Pla2g1b, Jchain, Nod2, Defa41, Rnase4, Defa26, Dao, Bpi, Defa3, Defa29, Trf, Defa28, Wfdc21, Ang2, Evpl, Ang4, Bpifa1, Sprr2a1, Vip, Wfdc13,
Defa5, H2bc14, Inhca, H2bc9, Wap, Ang, Dmbt1, Wfdc9, H2bc12, Defa20, H2bc21, Defa24, Fga, Wfdc16, Npy, Wfdc3, Slpi, Pla2g6, Ang5, Ighm, Ighg1, Wfdc12, Mmp7, Pgc, App,
Defa31, Defa35, Defa25, Defa30, Bpifa5, Wfdc15a, Klk5, Tac1, Wfdc2, Ang6, Ighg2b, Wfdc11, Defa21, Defa40, H2bc26, Defa17, Lpo, Wfdc15b, Wfdc18, Adm, H2bc3, Ivl, Lgals4, Defa34, Ighg2c,
Spon2, B2m, Ltf, Defa22, Spag11a, Elane, Ppl, Defa2, Camp, Rpl39, Ighe, H2bc18, Rnase6, Fgb, Klk7, Igha, Ctsg, Defb1

Set: GOBP_ANTIBACTERIAL_HUMORAL_RESPONSE
antibacterial humoral response
Exact source: GO:0019731
